Organism: Homo sapiens
Source: Harmonizome
Chemical-gene interactions curated from literature

## triclocarban
A member of the class of ureas that is urea substituted by a 4-chlorophenyl and a 3,4-dichlorophenyl group at positions 1 and 3 respectively. (Chemical Entities of Biological Interest Ontology, CHEBI_48347)
Genes: AR, CYP1A1, ESR1, IL6, NR1I3, TNF

## lurasidone
Genes: DRD2, HTR1A, HTR7

## ganirelix
Genes: LHB

## Antipyrine
A member of the class of pyrazoles that is 1,2-dihydropyrazol-3-one substituted with methyl groups at C-1 and C-5 and with a phenyl group at N-2. (Chemical Entities of Biological Interest Ontology, CHEBI_31225)
Genes: PTGDS, PTGS1, TNF

## mepazine
Genes: SLC22A2

## AGN 190299
Genes: RARB, RARG, STS

## desmethylazelastine
Genes: ABCB1

## tebuconazole
A racemate composed of equimolar amounts of (R)- and (S)-tebuconazole. A fungicide effective against various smut and bunt diseases in cereals and other field crops. (Chemical Entities of Biological Interest Ontology, CHEBI_81781)
Genes: AR, CYP19A1, CYP1A1, CYP51A1, NR1I3

## latanoprost
A prostaglandin Falpha that is the isopropyl ester prodrug of latanoprost free acid. Used in the treatment of open-angle glaucoma and ocular hypertension. (Chemical Entities of Biological Interest Ontology, CHEBI_6384)
Genes: ABCB11

## deslorelin
Genes: GNRHR

## N-chlorotaurine
Genes: HMOX1, IL10, IL12B, IL6, NOS2, TNF

## quintozene
Genes: NR1I2, PPARG

## Epichlorohydrin
An epoxide that is 1,2-epoxypropene in which one of the methyl hydrogens is substituted by chlorine. (Chemical Entities of Biological Interest Ontology, CHEBI_37144)
Genes: GSTM1

## Quartz
Genes: ANXA5, CAT, IFNG, IL1B, PTGS2, TNF

## heptenophos
A trialkyl phosphate that has formula C9H12ClO4P. (Chemical Entities of Biological Interest Ontology, CHEBI_38693)
Genes: ACHE

## GR 113808
An indolyl carboxylate ester obtained by formal condensation between the carboxy group of 1-methylindole-3-carboxylic acid with the hydroxy group of N-{2-[4-(hydroxymethyl)piperidin-1-yl]ethyl}methanesulfonamide. (Chemical Entities of Biological Interest Ontology, CHEBI_73380)
Genes: HTR4

## cisatracurium
Genes: CHRNA3, CHRNA4, CHRNA7, CHRNB2, CHRNB4

## Methyldimethylaminoazobenzene
Genes: TAT

## dichlozolinate
Genes: AR

## pateamine A
Genes: EIF4A1, EIF4B, EIF4E, FXR1, PABPC1, TIA1

## RPR 121056
Genes: CES1, CES2, CES3, CYP3A4

## ranolazine
Genes: ABCB11, KCNH2

## benzohydrol
Genes: ESR1, ESR2

## MY 5445
Genes: MAPK8, PDE5A

## Catecholamines
4-(2-Aminoethyl)pyrocatechol [4-(2-aminoethyl)benzene-1,2-diol] and derivatives formed by substitution. (Chemical Entities of Biological Interest Ontology, CHEBI_33567)
Genes: CYP1A2, EDN1, LIPE, MAOA, PPP1R1A

## clebopride
Genes: SLC22A2

## naringenin-7-O-glucoside
Genes: MAPK1, MAPK3, NFE2L2, NQO1

## L 689065
Genes: ALOX5

## fluorexon
Genes: ABCB1, ABCC1, ABCC2

## Praziquantel
A pyrazinoisoquinoline that has formula C19H24N2O2. (Chemical Entities of Biological Interest Ontology, CHEBI_45267)
Genes: CYP1A2, CYP2C19, CYP3A4, IL5, SLC22A2, VEGFA


Collection: CTD Gene-Chemical Interactions
